microRNA set: primary lung bud formation
Species: Homo sapiens
Database: miEAA, miRPathDB GO Biological process mature

microRNAs (2):
- hsa-miR-181a-5p
- hsa-miR-875-5p
